PRC2 methylates histones and DNA
Homo sapiens, miEAA, miRPathDB Reactome mature

microRNAs (47):
hsa-miR-369-5p, hsa-miR-98-5p, hsa-miR-6759-5p, hsa-miR-4758-5p, hsa-miR-6766-5p, hsa-miR-2054, hsa-miR-6846-3p, hsa-miR-200b-3p, hsa-miR-615-3p, hsa-miR-760, hsa-miR-8057, hsa-miR-629-5p, hsa-miR-4483, hsa-miR-3940-5p, hsa-miR-6822-3p, hsa-miR-6745, hsa-miR-4264, hsa-miR-4507, hsa-miR-6859-3p, hsa-miR-5693, hsa-miR-3935, hsa-miR-6802-5p, hsa-miR-200a-3p, hsa-miR-1276, hsa-miR-6793-5p,
hsa-miR-200c-3p, hsa-miR-296-3p, hsa-miR-6748-5p, hsa-miR-6839-3p, hsa-miR-29c-5p, hsa-miR-126-3p, hsa-miR-652-3p, hsa-miR-92b-5p, hsa-miR-100-5p, hsa-miR-1287-5p, hsa-miR-193b-3p, hsa-miR-34a-5p, hsa-miR-1293, hsa-miR-429, hsa-miR-6756-5p, hsa-miR-1238-5p, hsa-miR-138-5p, hsa-miR-363-5p, hsa-miR-146a-3p, hsa-miR-5004-3p, hsa-miR-4766-5p, hsa-miR-31-5p
